GO term: autosome
Species: Caenorhabditis elegans
Database: Gene Ontology annotations
Description: Any chromosome other than a sex chromosome.
Identifier: GO:0030849
Parent terms: is a chromosome
Aspect: cellular component
Evidence codes: IDA direct assay

Genes annotated directly (5):
- spe-44 (Transcription regulator spe-44): located in, IDA PMID:22570621
- lin-54 (CRC domain-containing protein;Protein lin-54): located in, IDA PMID:21589891
- mrg-1 (Mortality factor related protein 1): located in, IDA PMID:17215300
- mes-4 (Histone-lysine N-methyltransferase mes-4): located in, IDA PMID:20824077
- prde-1 (piRNA biogenesis factor prde-1): located in, IDA PMID:24696457
